reactive oxygen species biosynthetic process
Sus scrofa, Gene Ontology annotations

The chemical reactions and pathways resulting in the formation of reactive oxygen species, any molecules or ions formed by the incomplete one-electron reduction of oxygen.

Identifier: GO:1903409
Synonyms: reactive oxygen species anabolism; reactive oxygen species biosynthesis; reactive oxygen species formation; reactive oxygen species synthesis
Parent terms: is a biosynthetic process; is a reactive oxygen species metabolic process
Child terms with annotated genes: hydrogen peroxide biosynthetic process (5)
Aspect: biological process
Evidence codes: IEA electronic annotation

Genes annotated directly (2):
- INAVA (innate immunity activator): involved in, IEA
- TP53I3 (tumor protein p53 inducible protein 3): involved in, IEA

Further genes annotated to more specific terms (5):
DUOXA1 DUOXA2 SOD1 DUOX1 ACOX1
